Organism: Homo sapiens
Source: MSigDB 2026.2.Hs, GO biological process

Members (18):
CDYL, HDAC3, HNRNPK, HNRNPU, KAT8, LBR, LRIF1, MACROH2A1, MACROH2A2, METTL3, PCGF3, PCGF5, RBM15, RBM15B, RLIM, SMCHD1, SPEN, YTHDC1

Gene set: GOBP_DOSAGE_COMPENSATION_BY_INACTIVATION_OF_X_CHROMOSOME
dosage compensation by inactivation of X chromosome
Exact source: GO:0009048
